Organism: Mus musculus
Source: miEAA, GO Annotations indirect mature

microRNAs (71):
- mmu-miR-106a-5p
- mmu-miR-106b-5p
- mmu-miR-1199-5p
- mmu-miR-122-5p
- mmu-miR-124-3p
- mmu-miR-126a-3p
- mmu-miR-126a-5p
- mmu-miR-129-5p
- mmu-miR-136-5p
- mmu-miR-146a-5p
- mmu-miR-148a-3p
- mmu-miR-149-5p
- mmu-miR-150-5p
- mmu-miR-155-5p
- mmu-miR-15a-5p
- mmu-miR-16-5p
- mmu-miR-17-3p
- mmu-miR-17-5p
- mmu-miR-181a-5p
- mmu-miR-1897-5p
- mmu-miR-190a-5p
- mmu-miR-1933-3p
- mmu-miR-19b-3p
- mmu-miR-1a-3p
- mmu-miR-20a-5p
- mmu-miR-20b-5p
- mmu-miR-223-3p
- mmu-miR-26a-5p
- mmu-miR-27a-3p
- mmu-miR-27a-5p
- mmu-miR-297a-5p
- mmu-miR-297b-5p
- mmu-miR-297c-5p
- mmu-miR-29b-3p
- mmu-miR-301b-3p
- mmu-miR-3084-3p
- mmu-miR-3097-3p
- mmu-miR-30e-5p
- mmu-miR-3110-5p
- mmu-miR-3112-5p
- mmu-miR-329-3p
- mmu-miR-338-5p
- mmu-miR-340-5p
- mmu-miR-34b-5p
- mmu-miR-362-3p
- mmu-miR-362-5p
- mmu-miR-363-3p
- mmu-miR-376b-3p
- mmu-miR-378b
- mmu-miR-381-3p
- mmu-miR-434-3p
- mmu-miR-450b-5p
- mmu-miR-466f-3p
- mmu-miR-466i-3p
- mmu-miR-499-5p
- mmu-miR-501-5p
- mmu-miR-5101
- mmu-miR-5119
- mmu-miR-539-3p
- mmu-miR-539-5p
- mmu-miR-541-5p
- mmu-miR-590-3p
- mmu-miR-669b-5p
- mmu-miR-675-3p
- mmu-miR-687
- mmu-miR-693-3p
- mmu-miR-706
- mmu-miR-717
- mmu-miR-758-3p
- mmu-miR-9-5p
- mmu-miR-93-5p

microRNA set: positive regulation of p38MAPK cascade (GO:1900745)
